hsa-miR-885-5p
Homo sapiens, Harmonizome dataset TargetScan Predicted Nonconserved microRNA Targets

Link: http://www.targetscan.org/cgi-bin/targetscan/vert_70/targetscan.cgi?mirg=hsa-miR-885-5p
Set type: microRNA
Association: target gene-microRNA associations predicted using nonconserved miRNA seed sequences
Measurement: association by computational motif search

Genes (302):
ENKUR, LAMC2, CCR9, AOPEP, HSFY1, HSFY2, TMEM185B, PPP1R12A, GPR75, ABCB8, ZNF407, GALNT3, TSPAN13, MEX3D, DLGAP2, PLEKHA5, TPMT, WDHD1, FAM241A, ZNF354A, ECE1, CPEB3, NUDCD2, MTMR9, NLRP1,
FNTA, PAK5, DEPDC1, C8orf88, ME1, KIAA0825, VPS41, SHLD1, TSLIG3A, EIF1AY, EMILIN2, LYPLA1, FBRSL1, YPEL1, TRIM7, TMPRSS11A, NUP50, FREM2, PGK2, TMEM65, SLC11A2, TMEM230, SLC39A9, ETFBKMT, ZNF366,
TMEM71, ZAR1L, TMEM41A, SLC38A2, UPF2, HMGCLL1, ZNF10, ASB5, GPR68, NUDT21, ARRDC4, RSPH3, CWC15, SMARCE1, CDYL2, ACSM2A, ASCL4, NME5, FZD5, LRRIQ4, RBM7, KNOP1, SLC35A3, RBPMS, SLC1A1,
HSBP1, MRPS10, DNAJC15, BMPER, EZR, COG2, MAP3K20, OPA1, NR5A2, WWP1, FCRL6, ZC3H12C, SOWAHA, TOMM40L, TOPBP1, PIKFYVE, ATG12, LRRK2, OR51E1, PEF1, FAM81A, NSUN5, SCN9A, BRI3, KASH5,
RNF111, VCAN, JAZF1, CLDN16, DDI1, ZNF22-AS1, KIF21A, FAM229B, EML4, ATRN, MACF1, HGSNAT, SLC30A9, SNAPC3, B3GLCT, PSIP1, ZNF568, DSTN, ELL2, FAM177A1, SETD3, BMP3, PBOV1, PRR29, SCEL,
ANAPC7, PJA2, MOB1B, TTC5, HS3ST4, ARID2, AP2M1, SLC35D1, PHF6, FHIP1A, NDUFA10, LONP2, IMPACT, LACTB, CD96, CYBB, ZNF367, TMEM17, NEFL, BLTP1, MAP4K3, BCCIP, STRIP2, ATMIN, LBR,
TVP23B, PAQR8, CDHR3, PANK3, RASGRP1, SEMA6A, DLGAP1, SMIM13, QKI, BKGD, ORMDL1, NDRG3, CASP3, SRSF6, UQCC3, OPN3, COX5A, PRMT9, FPR2, SLC46A3, APOOL, WTAP, HAL, ELAVL4, NRCAM,
KCNJ5-AS1, CEBPD, CDCA8, SLC10A7, TBCC, ZNF80, CD83, PHACTR3, CORIN, PELI3, PHETA1, ZFY, FOLH1, ARCN1, UQCRB, TMPRSS2, MAK, AASDHPPT, DYNLT5, REG4, ZNF451, SEC22A, BTN2A1, OAT, AGO4,
BPY2B, TSLP, ARMCX1, RBM14, PCDHB12, BPY2C, TUBB2B, TMPRSS11D, ANAPC13, CYTL1, CTNNB1, ZNF561-AS1, KDM6A, BPY2, TCHP, CRADD, C19orf12, ANKS4B, SCAI, NFAT5, LRRC40, NUP93, PLAAT5, AMER2, STX12,
HUS1, THAP5, HCCS, UBTD2, YIPF6, RIGI, ANXA13, GALK2, FAABTP, MBOAT2, SATB2, YWHAE, UBXN10, ALDH1B1, GTF2H3, ZCRB1, STK38L, EARS2, SMU1, KPNA6, TCP11L2, GRIN2A, DNAJA4, TRAF6, DSPP,
ETV7, TRIP4, RNF169, RNASEL, NWD1, CLCN5, RAC1, MTNAP1, DNAJB4, FAM218A, TFE3, MRO, KMT2E, CBLN2, FAM227A, IRS1, ZNF350, MAGT1, MIOS, SNAP91, C1GALT1, TFRC, ABI1, LSM8, DCAF12,
API5, SRP19, PARG, ATP12A, CTNNA2, GTF3C3, DBT, ORC2, ADAMTS9, PCDH9, NR2C1, EIF4B, LIPG, SLC35D2, VCF2, CLXN, SPOP, FOXK2, ILDR1, MCMBP, NUP58, RASSF8, ALG10B, NEUROD1, ALG10,
XCL1, C2orf68
